Organism: Caenorhabditis elegans
Source: Alliance of Genome Resources disease annotations
Evidence codes: IEA electronic annotation

Associated genes (2):
- pptr-2 (Serine/threonine protein phosphatase 2A regulatory subunit): implicated via orthology, IEA based on PPP2R5C (Hsa)
- syd-2 (Liprin-alpha): implicated via orthology, IEA based on PPFIA3 (Hsa)

Further genes annotated to more specific terms (124):
- his-17 (Histone H3)
- F37B12.3 (ditrans,polycis-polyprenyl diphosphate synthase)
- swsn-1 (SANT domain-containing protein;SWI/SNF complex subunit SMARCC2;SWIRM-assoc_1 domain-containing protein)
- nmr-2 (Ionotropic glutamate receptor C-terminal domain-containing protein;PBPe domain-containing protein)
- mef-2 (MEF2 transcription factor homolog)
- fbxo-11.2 (UBR-type domain-containing protein)
- twk-20 (Two pore potassium channel protein sup-9)
- glr-2 (Glutamate receptor 2)
- spr-2 (Suppressor of presenilin-2)
- uaf-1 (Splicing factor U2AF 65 kDa subunit)
- spat-3 (E3 ubiquitin-protein ligase RING2 homolog spat-3)
- his-45 (Histone H3)
- hmp-2 (Armadillo/beta-catenin-like repeat protein;Beta-catenin-like protein hmp-2)
- mca-3 (Calcium-transporting ATPase)
- his-70 (Histone H3.3-like type 1)
- F56F11.4 (AAA+ ATPase domain-containing protein)
- lin-59 (putative histone-lysine N-methyltransferase lin-59)
- unc-43 (Calcium/calmodulin-dependent protein kinase II association-domain domain-containing protein;Calcium/calmodulin-dependent protein kinase type II)
- chc-1 (putative clathrin heavy chain 1)
- ced-10 (Ras-related protein ced-10)
- egl-19 (Voltage-dependent L-type calcium channel subunit alpha)
- chd-3 (Chromodomain-helicase-DNA-binding protein 3 homolog)
- met-1 (Histone-lysine N-methyltransferase)
- swsn-4 (SWI/SNF chromatin remodeling complex core catalytic subunit swsn-4)
- taf-4 (Transcription initiation factor TFIID subunit 4)
- nmr-1 (LITAF domain-containing protein)
- hpo-29 (N-alpha-acetyltransferase 16, NatA auxiliary subunit)
- unc-73 (CRAL-TRIO domain-containing protein;DH domain-containing protein;Rho guanine nucleotide exchange factor 26;Triple functional domain protein)
- dip-2 (AMP-dependent synthetase/ligase domain-containing protein;DMAP1-binding domain-containing protein)
- par-1 (Serine/threonine-protein kinase par-1)
- his-6 (Histone H3)
- set-9 (Histone-lysine N-methyltransferase set-9)
- plp-1 (Transcriptional activator plp-1)
- rpt-5 (26S protease regulatory subunit 6A)
- swsn-3 (HMG box domain-containing protein)
- his-72 (Histone H3.3 type 2)
- his-63 (Histone H3)
- unc-104 (Kinesin-like protein unc-104)
- rpt-6 (26S proteasome regulatory subunit 8)
- dpff-1 (Zinc finger protein dpff-1)
- dre-1 (F-box domain-containing protein;F-box protein dre-1)
- his-27 (Histone H3)
- scc-3 (Cohesin subunit scc-3)
- eef-1A.2 (Elongation factor 1-alpha)
- dcp-66 (Transcription factor dcp-66)
- mca-2 (Calcium-transporting ATPase)
- his-69 (Putative histone H3.3-like type 3)
- kqt-1 (Potassium voltage-gated channel subfamily KQT member 5)
- glr-3 (Glutamate receptor ionotropic, kainate glr-3)
- rsp-8 (RNA-binding protein;RRM domain-containing protein)
- let-418 (Protein let-418)
- stg-1 (STarGazin (mammalian calcium channel) homolog)
- jhdm-1 (JmjC domain-containing histone demethylation protein 1)
- sma-9 (Transcription factor sma-9)
- nurf-1 (Bromo domain-containing protein;Bromodomain-containing protein;DDT domain-containing protein;Nucleosome-remodeling factor subunit NURF301;Nucleosome-remodeling factor subunit NURF301-like)
- his-55 (Histone H3)
- gpb-1 (Guanine nucleotide-binding protein subunit beta-1;WD_REPEATS_REGION domain-containing protein)
- swsn-2.2 (SWI/SNF chromatin-remodeling accessory subunit 2)
- gei-3 (HMG box domain-containing protein)
- puf-9 (PUM-HD domain-containing protein)
- his-40 (Histone H3)
- set-4 (Histone-lysine N-methyltransferase Suv4-20)
- jmjd-2 (Lysine-specific demethylase 4)
- eef-1A.1 (Elongation factor 1-alpha)
- sem-2 (Transcription factor sem-2)
- par-5 (14-3-3 domain-containing protein;14-3-3-like protein 1)
- fem-1 (Sex-determining protein fem-1)
- his-59 (Histone H3)
- row-1 (C2H2-type domain-containing protein)
- rab-11.1 (Ras-related protein rab-11.1)
- rha-1 (ATP-dependent RNA helicase A;RNA helicase)
- sup-9 (Two pore potassium channel protein sup-9)
- set-28 (SET domain-containing protein)
- let-19 (Mediator of RNA polymerase II transcription subunit 13)
- cert-1 (Ceramide transfer protein)
- mbk-1 (Dual specificity tyrosine-phosphorylation-regulated kinase mbk-1)
- sknr-1 (BZIP domain-containing protein)
- bra-1 (MYND-type domain-containing protein)
- gap-2 (Ras GTPase-activating protein gap-2)
- rsp-3 (putative splicing factor, arginine/serine-rich 3)
- plp-2 (DUF3467 domain-containing protein)
- his-49 (Histone H3)
- ints-6 (VWFA domain-containing protein)
- mca-1 (Plasma membrane calcium-transporting ATPase mca-1)
- rsr-2 (SRRM2 protein homolog rsr-2)
- his-32 (Histone H3)
- sel-10 (F-box/WD repeat-containing protein sel-10)
- his-9 (Histone H3)
- set-2 (Histone-lysine N-methyltransferase set-2)
- glr-1 (Glutamate receptor 1)
- dpf-1 (Dipeptidyl peptidase family member 1)
- kel-20 (BTB domain-containing protein)
- ile-2 (L-type lectin-like domain-containing protein)
- his-13 (Histone H3)
- frm-1 (Moesin/ezrin/radixin homolog 1)
- cul-3 (Cullin family profile domain-containing protein;Cullin neddylation domain-containing protein;Cullin-3)
- ppk-1 (PIPK domain-containing protein)
- his-71 (Histone H3.3 type 1)
- phf-10 (PHD finger protein 10;PHD-type domain-containing protein)
- ztf-11 (Zinc finger protein ztf-11)
- spt-16 (FACT complex subunit spt-16)
- dpy-23 (AP-2 complex subunit mu)
- sin-3 (Paired amphipathic helix protein sin-3)
- skn-1 (BZIP domain-containing protein;Protein skinhead-1)
- paa-1 (putative serine/threonine-protein phosphatase PP2A regulatory subunit)
- ham-3 (SWI/SNF chromatin-remodeling accessory subunit 1)
- chd-1 (Chromodomain-helicase-DNA-binding protein 1)
- tlk-1 (Protein kinase domain-containing protein;Serine/threonine-protein kinase tousled-like 1)
- his-74 (Histone H3.3-like type 2)
- snfc-5 (SWI/SNF Subunit INI1 DNA binding domain-containing protein)
- let-526 (ARID domain-containing protein)
- his-2 (Histone H3)
- ubr-5 (E3 ubiquitin-protein ligase UBR5)
- rac-2 (Ras-related protein rac-2)
- unc-13 (Phorbol ester/diacylglycerol-binding protein unc-13;Protein kinase C)
- bra-2 (MYND-type domain-containing protein)
- dlg-1 (Disks large homolog 1)
- ftt-2 (14-3-3 domain-containing protein;14-3-3-like protein 2)
- imb-2 (Importin N-terminal domain-containing protein)
- his-25 (Histone H3)
- swsn-7 (ARID domain-containing protein;SWI/SNF chromatin remodeling complex subunit swsn-7)
- frm-4 (FERM domain-containing protein)
- pacs-1 (Phosphofurin acidic cluster sorting protein 2)
- hrpc-1 (RRM domain-containing protein)

Disease: autosomal dominant intellectual developmental disorder
A intellectual disability characterized by an autosomal dominant inheritance pattern.
Identifier: DOID:0060307
Synonyms: autosomal dominant intellectual disability; autosomal dominant mental retardation; autosomal dominant non-syndromic intellectual disability; autosomal dominant non-syndromic mental retardation
Parent terms: is a autosomal dominant disease; is a intellectual disability
Child terms with annotated genes: Bryant-Li-Bhoj neurodevelopmental syndrome (19); developmental delay, dysmorphic facies, and brain anomalies (1); autosomal dominant intellectual developmental disorder 57 (1); autosomal dominant intellectual developmental disorder 58 (1); autosomal dominant intellectual developmental disorder 59 (1); autosomal dominant intellectual developmental disorder 61 (1); autosomal dominant intellectual developmental disorder 62 (1); autosomal dominant intellectual developmental disorder 63 with macrocephaly (1); autosomal dominant intellectual developmental disorder 65 (1); autosomal dominant intellectual developmental disorder 66 (3); autosomal dominant intellectual developmental disorder 67 (3); autosomal dominant intellectual developmental disorder 69 (1); autosomal dominant intellectual developmental disorder 70 (1); autosomal dominant intellectual developmental disorder 72 (1); autosomal dominant intellectual developmental disorder 73 (1); autosomal dominant intellectual developmental disorder 74 (1); autosomal dominant intellectual developmental disorder 75 (1); autosomal dominant intellectual developmental disorder type FRA12A (1); autosomal dominant intellectual developmental disorder 60 with seizures (1); intellectual developmental disorder with dysmorphic facies and behavioral abnormalities (2); neurodevelopmental disorder with or without autism or seizures (1); neurodevelopmental disorder with speech delay, movement abnormalities, and seizures (1); intellectual developmental disorder with seizures and dysmorphic facies (1); autosomal dominant intellectual developmental disorder 5 (1); autosomal dominant intellectual developmental disorder 6 (1); autosomal dominant intellectual developmental disorder 7 (1); autosomal dominant neurodevelopmental disorder with or without hyperkinetic movements and seizures (1); NESCAV syndrome (1); autosomal dominant intellectual developmental disorder 10 (1); autosomal dominant intellectual developmental disorder 11 (1); Schuurs-Hoeijmakers syndrome (1); GAND syndrome (1); autosomal dominant intellectual developmental disorder 19 (1); neurodevelopmental disorder with hypotonia, stereotypic hand movements, and impaired language (1); autosomal dominant intellectual developmental disorder 23 (2); Coffin-Siris syndrome 9 (1); autosomal dominant intellectual developmental disorder 30 (2); autosomal dominant intellectual developmental disorder 31 (2); autosomal dominant intellectual developmental disorder 33 (1); autosomal dominant intellectual developmental disorder 34 (1); autosomal dominant intellectual developmental disorder 35 (1); autosomal dominant intellectual developmental disorder 36 (1); White-Sutton syndrome (1); autosomal dominant intellectual developmental disorder 38 (2); autosomal dominant intellectual developmental disorder 39 (1); autosomal dominant intellectual developmental disorder 42 (1); autosomal dominant intellectual developmental disorder 43 (1); autosomal dominant intellectual developmental disorder 44 (1); Luo-Schoch-Yamamoto syndrome (1); neurodevelopmental disorder with speech impairment and dysmorphic facies (1); developmental delay, hypotonia, and impaired language (1); neurodevelopmental disorder with dysmorphic facies and thin corpus callosum (1); neurodevelopmental disorder with dysmorphic facies and behavioral abnormalities (1); neurodevelopmental disorder with dysmorphic facies and distal limb anomalies (1); Sifrim-Hitz-Weiss syndrome (2); neurodevelopmental disorder with hypotonia, language delay, and skeletal defects with or without seizures (1); Snijders Blok-Campeau syndrome (2); Ebstein-Bezieau neurodevelopmental syndrome (1); neurodevelopmental disorder with congenital cardiac defects and variable renal and ocular abnormalities (1); Yu-Kury neurodevelopmental syndrome (2)
